GO term: regulation of siRNA-independent facultative heterochromatin formation
Species: Candida dubliniensis CD36
Database: Gene Ontology annotations
Description: Any process that modulates the frequency, rate or extent of siRNA-independent facultative heterochromatin assembly.
Identifier: GO:1902801
Synonyms: regulation of heterochromatin island assembly; regulation of heterochromatin island formation; regulation of siRNA-independent facultative heterochromatin assembly
Parent terms: is a regulation of heterochromatin formation
Regulates: regulates siRNA-independent facultative heterochromatin formation
Aspect: biological process
Evidence codes: IEA electronic annotation

Genes annotated directly (1):
- SSU72 (RNA polymerase II subunit A C-terminal domain phosphatase): acts upstream of or within, IEA
